Organism: Drosophila melanogaster
Source: Alliance of Genome Resources curated wild-type expression

Genes expressed here (1):
- 18w (18 wheeler): (oogenesis stage S14, in situ reporter) PMID:2855515; (adult stage, in situ reporter) PMID:2855515

Structure: egg operculum
Specialization of the chorion in the dorsal/anterior of the eggshell. Hatching occurs by splitting of the eggshell around the edge of the operculum, opening a hatch through which the larva can crawl.
Identifier: FBbt:00000045
Parent terms: is a chorionic specialization
